Relations of Homo sapiens RAB6A in MSigDB transcription factor motif sets, through Pathway Commons

RAB6A has its expression controlled by AHR; ALX1; ATF2; ATP12A; CEBPA; CREB1; E4F1; FOXO4; HAND1; LEF1; MAFG; MYOD1; NFE2L1; NFE2L2; OR5I1; PAX4; SP1; SRY; TRAF4; VSX1; ZBTB18.